VMP1 (Homo sapiens): relations recorded in curated interaction databases

VMP1 interacts with ACTA2 (IntAct/BioGRID) [PMID 30833792]; ACTBL2 (IntAct/BioGRID) [PMID 30833792]; ACTR2 (IntAct/BioGRID) [PMID 30833792]; ACTR3 (IntAct/BioGRID) [PMID 30833792]; AFAP1 (IntAct/BioGRID) [PMID 30833792]; ALPI (IntAct/BioGRID) [PMID 30833792]; ALPL (IntAct/BioGRID) [PMID 30833792]; ALPP (IntAct/BioGRID) [PMID 30833792]; APLNR (BioGRID) [PMID 33961781]; ARHGAP11A (IntAct/BioGRID) [PMID 30833792]; ARPC1B (IntAct/BioGRID) [PMID 30833792]; ARPC2 (IntAct/BioGRID) [PMID 30833792]; ARPC3 (IntAct/BioGRID) [PMID 30833792]; ARPC4 (IntAct/BioGRID) [PMID 30833792]; ARPC5 (IntAct/BioGRID) [PMID 30833792]; ART3 (BioGRID) [PMID 33961781]; ATP2A1 (BioGRID) [PMID 28890335, 34079125]; ATP2A2 (BioGRID) [PMID 28890335]; ATP2A3 (BioGRID) [PMID 28890335]; ATP6V0D1 (IntAct/BioGRID) [PMID 30833792]; B3GAT1 (BioGRID) [PMID 34079125]; BASP1 (IntAct/BioGRID) [PMID 30833792]; BCAP31 (BioGRID) [PMID 34079125]; BECN1 (IntAct) [PMID 23316280]; BSG (IntAct/BioGRID) [PMID 30833792].
VMP1 interacts with BST2 (IntAct/BioGRID) [PMID 30833792]; CA9 (BioGRID) [PMID 28692057]; CACNA2D1 (IntAct/BioGRID) [PMID 30833792]; CACNG6 (BioGRID) [PMID 33961781]; CALD1 (IntAct/BioGRID) [PMID 30833792]; CAPZA1 (IntAct/BioGRID) [PMID 30833792]; CAPZA2 (IntAct/BioGRID) [PMID 30833792]; CAPZB (IntAct/BioGRID) [PMID 30833792]; CCNF (BioGRID) [PMID 36114006]; CD109 (IntAct/BioGRID) [PMID 30833792]; CD70 (BioGRID) [PMID 33961781]; CDH13 (IntAct/BioGRID) [PMID 28514442, 33961781]; CFTR (IntAct) [PMID 29924966, 36012204]; CISD2 (IntAct/BioGRID) [PMID 30833792]; CKAP4 (BioGRID) [PMID 34079125]; CLEC2D (BioGRID) [PMID 33961781]; CLPP (BioGRID) [PMID 32628020]; CMTM5 (BioGRID) [PMID 33961781]; CNPY3 (BioGRID) [PMID 36966971]; COBL (IntAct/BioGRID) [PMID 30833792]; CORO1B (IntAct/BioGRID) [PMID 30833792]; CORO2A (IntAct/BioGRID) [PMID 30833792]; CRACD (IntAct/BioGRID) [PMID 30833792]; CSRP2 (IntAct/BioGRID) [PMID 30833792]; CTTN (IntAct/BioGRID) [PMID 30833792].
VMP1 interacts with CYB5R3 (IntAct/BioGRID) [PMID 32296183]; DDR2 (BioGRID) [PMID 28890335]; DERL1 (BioGRID) [PMID 34079125]; DHX32 (IntAct/BioGRID) [PMID 30833792]; DPEP1 (IntAct/BioGRID) [PMID 28514442, 33961781]; DST (IntAct/BioGRID) [PMID 30833792]; EDEM1 (BioGRID) [PMID 32423001]; ELAVL1 (BioGRID) [PMID 19322201]; ELOVL5 (BioGRID) [PMID 34079125]; EMD (BioGRID) [PMID 34079125]; ERGIC1 (BioGRID) [PMID 34079125]; ERGIC3 (IntAct/BioGRID) [PMID 26186194, 32296183, 33961781]; ESR1 (IntAct/BioGRID) [PMID 31527615]; ESR2 (BioGRID) [PMID 29509190]; FADS1 (IntAct/BioGRID) [PMID 30833792]; FAF2 (BioGRID) [PMID 26186194, 33961781]; FAM174A (BioGRID) [PMID 33961781]; FAM209A (IntAct/BioGRID) [PMID 32296183]; FAM20C (BioGRID) [PMID 32149426]; FCGR3B (BioGRID) [PMID 33961781]; FLNA (IntAct/BioGRID) [PMID 30833792]; FLNB (IntAct/BioGRID) [PMID 30833792]; FPR2 (BioGRID) [PMID 33961781]; GJD3 (BioGRID) [PMID 34079125]; GLMP (BioGRID) [PMID 33961781].
VMP1 interacts with GPR45 (BioGRID) [PMID 33961781]; GSN (IntAct/BioGRID) [PMID 30833792]; HGS (BioGRID) [PMID 19019082]; HNF4A (BIND) [PMID 14988562]; HSCB (IntAct/BioGRID) [PMID 28380382]; HSD17B11 (BioGRID) [PMID 34079125]; HSD3B7 (BioGRID) [PMID 34079125]; IQGAP1 (IntAct/BioGRID) [PMID 30833792]; ITPR1 (IntAct/BioGRID) [PMID 30833792]; ITPRID2 (IntAct/BioGRID) [PMID 30833792]; KIAA1671 (IntAct/BioGRID) [PMID 30833792]; KIF23 (IntAct/BioGRID) [PMID 30833792]; KLK11 (BioGRID) [PMID 26186194, 33961781]; KLRC1 (BioGRID) [PMID 33961781]; KLRC4 (BioGRID) [PMID 33961781]; LAMP2 (BioGRID) [PMID 34079125]; LAMP3 (BioGRID) [PMID 34079125]; LDHB (BioGRID) [PMID 28890335]; LMNA (BioGRID) [PMID 24623722]; LMNB1 (BioGRID) [PMID 34079125]; LPAR6 (BioGRID) [PMID 26186194, 33961781]; LPCAT2 (BioGRID) [PMID 33961781]; LRRC25 (BioGRID) [PMID 33961781]; LRRC59 (BioGRID) [PMID 34079125]; LRRFIP1 (IntAct/BioGRID) [PMID 30833792].
VMP1 interacts with LRRFIP2 (IntAct/BioGRID) [PMID 30833792]; LYAR (BioGRID) [PMID 30833792]; MAGEA8 (BioGRID) [PMID 33961781]; MAS1 (IntAct/BioGRID) [PMID 28514442, 33961781]; MEOX2 (BioGRID) [PMID 32296183]; MFSD4A (BioGRID) [PMID 33961781]; MICAL3 (IntAct/BioGRID) [PMID 30833792]; MTOR (BioGRID) [PMID 35271311]; MTX2 (IntAct/BioGRID) [PMID 30833792]; NEXN (IntAct/BioGRID) [PMID 30833792]; NMUR2 (BioGRID) [PMID 33961781]; NUP155 (BioGRID) [PMID 34079125]; OTULINL (BioGRID) [PMID 31056421]; P2RY8 (BioGRID) [PMID 33961781]; PALM2AKAP2 (IntAct/BioGRID) [PMID 30833792]; PANX1 (BioGRID) [PMID 34079125]; PCM1 (IntAct/BioGRID) [PMID 30833792]; PDCD6IP (IntAct/BioGRID) [PMID 30833792]; PGRMC1 (IntAct/BioGRID) [PMID 30833792]; PGRMC2 (IntAct/BioGRID) [PMID 30833792]; PICALM (IntAct/BioGRID) [PMID 30833792]; PIK3C3 (IntAct) [PMID 23316280]; PLEKHG3 (IntAct/BioGRID) [PMID 30833792]; PLN (BioGRID) [PMID 28890335]; PPM1G (IntAct/BioGRID) [PMID 30833792].
VMP1 interacts with PPP1CA (IntAct/BioGRID) [PMID 30833792]; PPP1CC (IntAct/BioGRID) [PMID 30833792]; PTGIR (BioGRID) [PMID 33961781]; PTH2R (BioGRID) [PMID 33961781]; RAB18 (IntAct/BioGRID) [PMID 30833792]; RAB5C (BioGRID) [PMID 34079125]; RAB7A (BioGRID) [PMID 34432599]; RAC2 (BioGRID) [PMID 31871319]; RACGAP1 (IntAct/BioGRID) [PMID 30833792]; REEP5 (BioGRID) [PMID 34079125]; RET (BioGRID) [PMID 30833792]; RFLNB (IntAct/BioGRID) [PMID 30833792]; RHOA (BioGRID) [PMID 31871319]; RHOJ (BioGRID) [PMID 31871319]; RNF4 (BioGRID) [PMID 29180619]; RPL39 (IntAct/BioGRID) [PMID 30833792]; RPN1 (BioGRID) [PMID 34079125]; RPN2 (BioGRID) [PMID 34079125]; RRP1B (IntAct/BioGRID) [PMID 30833792]; SAMM50 (IntAct/BioGRID) [PMID 30833792]; SDHA (IntAct/BioGRID) [PMID 30833792]; SEC61B (BioGRID) [PMID 34079125]; SEC62 (BioGRID) [PMID 34079125]; SIPA1L1 (IntAct/BioGRID) [PMID 30833792]; SLC1A1 (BioGRID) [PMID 33961781].
VMP1 interacts with SLC22A4 (BioGRID) [PMID 33961781]; SLC39A9 (IntAct/BioGRID) [PMID 32296183]; SLN (BioGRID) [PMID 28890335]; SOAT1 (IntAct/BioGRID) [PMID 30833792]; SPECC1 (IntAct/BioGRID) [PMID 30833792]; SPECC1L (IntAct/BioGRID) [PMID 30833792]; SPPL2B (BioGRID) [PMID 33961781]; SPTBN1 (IntAct/BioGRID) [PMID 30833792]; SPTLC1 (IntAct/BioGRID) [PMID 30833792]; SRP9 (IntAct/BioGRID) [PMID 30833792]; SSR1 (BioGRID) [PMID 34079125]; STIM1 (BioGRID) [PMID 34079125]; STX7 (BioGRID) [PMID 34079125]; TCTN2 (IntAct/BioGRID) [PMID 26638075]; TCTN3 (IntAct/BioGRID) [PMID 26638075]; TGOLN2 (BioGRID) [PMID 35696571]; THAP10 (BioGRID) [PMID 28890335]; TJP1 (IntAct/BioGRID) [PMID 17724469]; TMEM216 (IntAct/BioGRID) [PMID 26638075]; TMEM41B (BioGRID) [PMID 30093494]; TMEM9 (BioGRID) [PMID 33961781]; TMOD1 (IntAct/BioGRID) [PMID 30833792]; TMT1A (BioGRID) [PMID 34079125]; TPM1 (IntAct/BioGRID) [PMID 30833792]; TPM2 (IntAct/BioGRID) [PMID 30833792].
VMP1 interacts with TPM3 (IntAct/BioGRID) [PMID 30833792]; TPM4 (IntAct/BioGRID) [PMID 30833792]; TRIM67 (BioGRID) [PMID 36215168]; TRIOBP (IntAct/BioGRID) [PMID 30833792]; UMPS (IntAct/BioGRID) [PMID 30833792]; VAPA (IntAct/BioGRID) [PMID 30833792]; VIRMA (BioGRID) [PMID 29507755]; WDR1 (IntAct/BioGRID) [PMID 30833792]; WDR18 (IntAct/BioGRID) [PMID 30833792].